Compound: PD140214
Species: Homo sapiens
Database: Probes & Drugs

Targets (5):
- DPP4 (dipeptidyl peptidase 4): covalent; biochemical pActivity 8.6
- DPP8 (dipeptidyl peptidase 8): biochemical pActivity 6.82
- DPP9 (dipeptidyl peptidase 9): biochemical pActivity 7.22
- FAP (fibroblast activation protein alpha): biochemical pActivity 6.05
- PREP (prolyl endopeptidase): biochemical pActivity 6.61
